# Fas signaling pathway

Organism: Macaca mulatta
Source: Gene Ontology annotations
Aspect: biological process
Evidence codes: IBA biological aspect of ancestor; IEA electronic annotation

The series of molecular signals initiated by the binding of a ligand to a Fas receptor on the surface of the cell, and ending with the regulation of a downstream cellular process, e.g. transcription. Fas is a death domain-containing member of the tumor necrosis factor receptor (TNFR) superfamily.

Genes annotated directly (2):
- CASP8AP2 (caspase 8 associated protein 2): involved in, IBA
- FAF1 (Fas associated factor 1): involved in, IEA

Identifier: GO:0036337
Synonyms: Apo-1 signaling pathway; CD95 signaling pathway; Fas receptor signaling pathway; FasR signaling pathway
Parent terms: is a cell surface receptor signaling pathway
